# Colon_Bandres07_8genes

Organism: Homo sapiens
Source: GeneSigDB
Tissue: Colon
Study organism: Human
Platform: Custom cDNA Array
Source paper: PMID 17390049, Table21

Table II. Signature gene-set differentially expressed between patients with different prognosis. Added header Other Gene Description

Genes (6):
BRI3 CHD2 ELK4 RPS5 ZFC3H1 ZNF148
